Organism: Homo sapiens
Source: DSigDB
Evidence: approved drug, PubChem bioassay activity

Targets (1):
- USP1 (ubiquitin specific peptidase 1): Potency 22.3872 uM

Compound: Nelarabine
